Organism: Homo sapiens
Source: Probes & Drugs

Targets (8):
- ADORA1 (adenosine A1 receptor): antagonist; biochemical pActivity 4.5
- ADORA3 (adenosine A3 receptor): antagonist; biochemical pActivity 4.3; cellular pActivity 4.3
- AR (androgen receptor): biochemical pActivity 4.26; cellular pActivity 4.7
- CYP19A1 (cytochrome P450 family 19 subfamily A member 1): biochemical pActivity 4.86
- FTL (ferritin light chain): biochemical pActivity 4.6
- HSD17B10 (hydroxysteroid 17-beta dehydrogenase 10): biochemical pActivity 4.4
- KDM4E (lysine demethylase 4E): biochemical pActivity 4.45
- MAOB (monoamine oxidase B): cellular pActivity 5.54

Compound: FLAVANONE
